# abnormal lens morphology

Organism: Mus musculus
Source: Mouse Genome Informatics, Mammalian Phenotype annotations of single-gene genotypes
Further genes annotated only to more specific terms: 412

any structural anomaly of the transparent structure of the eye responsible for focusing light rays

Genes whose perturbation gives this phenotype (314):
- Ppat: Ppat<em1(IMPC)Tcp>/Ppat<+>
- Vsx2: Vsx2<or>/Vsx2<or> PMID:13994395
- Cdkal1: Cdkal1<tm2b(EUCOMM)Wtsi>/Cdkal1<tm2b(EUCOMM)Wtsi>
- Gja8: Gja8<tm1Rtm>/Gja8<tm1Rtm> PMID:11696604
- Gramd2b: Gramd2b<em1(IMPC)J>/Gramd2b<em1(IMPC)J>
- Sgip1: Sgip1<tm1b(EUCOMM)Hmgu>/Sgip1<+>
- Ubash3a: Ubash3a<tm1b(KOMP)Wtsi>/Ubash3a<tm1b(KOMP)Wtsi>
- Aspa: Aspa<tm1b(EUCOMM)Wtsi>/Aspa<tm1b(EUCOMM)Wtsi>
- Fdx1: Fdx1<tm1b(EUCOMM)Wtsi>/Fdx1<+>
- Slc20a2: Slc20a2<tm1a(EUCOMM)Wtsi>/Slc20a2<tm1a(EUCOMM)Wtsi>; Slc20a2<tm1b(EUCOMM)Wtsi>/Slc20a2<+>; Slc20a2<tm1b(EUCOMM)Wtsi>/Slc20a2<tm1b(EUCOMM)Wtsi>
- Pbsn: Pbsn<em1(IMPC)J>/Y
- Cep43 (centrosomal protein 43): Cep43<tm1b(EUCOMM)Hmgu>/Cep43<+>
- Hsf4: Hsf4<tm1Anak>/Hsf4<tm1Anak> PMID:15483628; Hsf4<tm1Miv>/Hsf4<tm1Miv> PMID:15593327; Hsf4<tm1Xyk>/Hsf4<tm1Xyk> PMID:19224648; 1 more
- Med20: Med20<em1(IMPC)J>/Med20<+>
- Pkd1l2: Pkd1l2<tm1b(KOMP)Mbp>/Pkd1l2<tm1b(KOMP)Mbp>
- Rnf25: Rnf25<tm1.1(KOMP)Vlcg>/Rnf25<tm1.1(KOMP)Vlcg>
- Pdhx: Pdhx<tm1b(EUCOMM)Hmgu>/Pdhx<+>
- Fam216a: Fam216a<tm1b(EUCOMM)Hmgu>/Fam216a<tm1b(EUCOMM)Hmgu>
- Cle: Cle/Cle PMID:1511869; Cle/Cle<+> PMID:1511869
- Herc1: Herc1<em2(IMPC)Wtsi>/Herc1<em2(IMPC)Wtsi>
- Trim13: Trim13<em1(IMPC)Tcp>/Trim13<em1(IMPC)Tcp>
- Prc1: Prc1<tm1b(EUCOMM)Hmgu>/Prc1<+>
- Msh5: Msh5<tm1b(EUCOMM)Wtsi>/Msh5<tm1b(EUCOMM)Wtsi>
- Stk35: Stk35<tm1Kll>/Stk35<tm1Kll> PMID:29970477
- Ell2: Ell2<tm1a(EUCOMM)Wtsi>/Ell2<tm1a(EUCOMM)Wtsi>; Ell2<tm1b(EUCOMM)Wtsi>/Ell2<tm1b(EUCOMM)Wtsi>
- Bcorl1: Bcorl1<em1(IMPC)Tcp>/Y; Bcorl1<em1(IMPC)Tcp>/Bcorl1<em1(IMPC)Tcp>
- Ggps1: Ggps1<tm1b(EUCOMM)Wtsi>/Ggps1<+>
- Arid3a: Arid3a<tm1b(KOMP)Wtsi>/Arid3a<+>
- Agps: Agps<bs2>/Agps<bs2> PMID:21353609
- Apoc4: Apoc4<tm1.1(KOMP)Mbp>/Apoc4<tm1.1(KOMP)Mbp>
- Elovl5: Elovl5<em1(IMPC)Tcp>/Elovl5<em1(IMPC)Tcp>
- Gpsm2: Gpsm2<tm1b(EUCOMM)Wtsi>/Gpsm2<+>
- Capn12: Capn12<tm1b(EUCOMM)Hmgu>/Capn12<tm1b(EUCOMM)Hmgu>
- Brd1: Brd1<tm1Hko>/Brd1<tm1Hko> PMID:21753189
- Lcp2: Lcp2<tm1b(KOMP)Wtsi>/Lcp2<+>
- Bltp1: Bltp1<tm1b(EUCOMM)Hmgu>/Bltp1<+>
- Morc2a: Morc2a<em1(IMPC)Wtsi>/Morc2a<em1(IMPC)Wtsi>
- Lgr4: Lgr4<Gt(LST020)Byg>/Lgr4<Gt(LST020)Byg> PMID:18424556
- Cyp4f14: Cyp4f14<tm1b(EUCOMM)Hmgu>/Cyp4f14<tm1b(EUCOMM)Hmgu>
- Atp5mc2: Atp5mc2<tm2b(EUCOMM)Hmgu>/Atp5mc2<+>
- Efna5: Efna5<tm1b(EUCOMM)Wtsi>/Efna5<tm1b(EUCOMM)Wtsi>
- Vps13b: Vps13b<em1(IMPC)Tcp>/Vps13b<em1(IMPC)Tcp>
- Fabp3: Fabp3<tm1a(EUCOMM)Wtsi>/Fabp3<+>
- Cstf3: Cstf3<tm2b(EUCOMM)Hmgu>/Cstf3<+>
- Plac8: Plac8<tm1b(EUCOMM)Hmgu>/Plac8<tm1b(EUCOMM)Hmgu>
- Ncoa6: Ncoa6<tm3.1Jxu>/Ncoa6<tm3.1Jxu> PMID:20484573
- Abcd1: Abcd1<tm1a(EUCOMM)Wtsi>/Y
- Cdk5rap3: Cdk5rap3<tm1b(EUCOMM)Hmgu>/Cdk5rap3<+>
- Cyb561a3: Cyb561a3<tm2b(EUCOMM)Hmgu>/Cyb561a3<tm2b(EUCOMM)Hmgu>
- Apmap (adipocyte plasma membrane associated protein): Apmap<em1(IMPC)J>/Apmap<em1(IMPC)J>
- C7: C7<em1(IMPC)J>/C7<em1(IMPC)J>
- Hsd17b1 (hydroxysteroid (17-beta) dehydrogenase 1): Hsd17b1<tm1.1(KOMP)Vlcg>/Hsd17b1<tm1.1(KOMP)Vlcg>
- Cyp7a1: Cyp7a1<tm1b(EUCOMM)Wtsi>/Cyp7a1<tm1b(EUCOMM)Wtsi>
- Ppp1r35: Ppp1r35<tm1.1(KOMP)Vlcg>/Ppp1r35<+>
- Prpf39: Prpf39<em1(IMPC)Tcp>/Prpf39<+>
- Wars1: Wars1<tm1b(EUCOMM)Hmgu>/Wars1<+>
- Tdrd7 (tudor domain containing 7): Tdrd7<nmf166>/Tdrd7<nmf166> PMID:21436445
- Aif1: Aif1<tm1.1(KOMP)Wtsi>/Aif1<tm1.1(KOMP)Wtsi>
- Bex2: Bex2<tm1b(EUCOMM)Hmgu>/Y
- Tmem150b (transmembrane protein 150B): Tmem150b<em1(IMPC)Ccpcz>/Tmem150b<em1(IMPC)Ccpcz>
- Col18a1: Col18a1<tm1.1(KOMP)Vlcg>/Col18a1<tm1.1(KOMP)Vlcg>
- Asc2: Asc2/Asc2<+> PMID:3209064
- Sarnp: Sarnp<tm1b(EUCOMM)Hmgu>/Sarnp<+>
- Cth: Cth<tm1b(EUCOMM)Hmgu>/Cth<tm1b(EUCOMM)Hmgu>
- Septin2: Septin2<em1(IMPC)Tcp>/Septin2<+>
- P2rx7: P2rx7<tm1b(EUCOMM)Wtsi>/P2rx7<tm1b(EUCOMM)Wtsi>
- Otx1: Otx1<tm1Sia>/Otx1<tm1Sia> PMID:9077465
- Cdc14b: Cdc14b<tm1.2Pzg>/Cdc14b<tm1.2Pzg> PMID:21262768
- Frmd5: Frmd5<tm1b(EUCOMM)Hmgu>/Frmd5<tm1b(EUCOMM)Hmgu>
- Tcm: Tcm/Tcm PMID:3209064; Tcm/Tcm<+> PMID:3209064; Tcm/Tcm PMID:16104381
- Fam135a: Fam135a<em1(IMPC)Tcp>/Fam135a<em1(IMPC)Tcp>
- Crygc: Crygc<MNU8>/Crygc<MNU8> PMID:15037589; Crygc<MNU8>/Crygc<+> PMID:15037589; Crygc<M1Sbao>/Crygc<M1Sbao> PMID:20686773; 3 more
- Nhs: Nhs<Xcat>/Y PMID:8282045; Nhs<Xcat>/Nhs<Xcat> PMID:8282045
- Acsl5: Acsl5<tm1.1(KOMP)Vlcg>/Acsl5<tm1.1(KOMP)Vlcg>
- Dbr1: Dbr1<tm1.1(KOMP)Vlcg>/Dbr1<+>
- Alkbh1: Alkbh1<tm1Klng>/Alkbh1<tm1Klng> PMID:21072209
- Mybphl: Mybphl<tm1a(KOMP)Wtsi>/Mybphl<tm1a(KOMP)Wtsi>
- Abcg8: Abcg8<tm1b(KOMP)Wtsi>/Abcg8<tm1b(KOMP)Wtsi>
- Aoc1: Aoc1<tm1b(EUCOMM)Hmgu>/Aoc1<tm1b(EUCOMM)Hmgu>
- Kcng1: Kcng1<em1(IMPC)Tcp>/Kcng1<em1(IMPC)Tcp>
- Bclaf1: Bclaf1<tm1b(EUCOMM)Wtsi>/Bclaf1<+>
- Ndfip2: Ndfip2<tm1b(EUCOMM)Hmgu>/Ndfip2<tm1b(EUCOMM)Hmgu>
- Dctn5: Dctn5<tm2a(KOMP)Wtsi>/Dctn5<+>
- Mettl5: Mettl5<em1(IMPC)Hmgu>/Mettl5<em1(IMPC)Hmgu>
- Slc2a5: Slc2a5<tm1b(EUCOMM)Wtsi>/Slc2a5<tm1b(EUCOMM)Wtsi>
- Ehbp1l1: Ehbp1l1<tm1a(EUCOMM)Wtsi>/Ehbp1l1<tm1a(EUCOMM)Wtsi>
- Myo15a: Myo15a<tm1a(EUCOMM)Wtsi>/Myo15a<tm1a(EUCOMM)Wtsi>
- Dsg1b: Dsg1b<tm1a(KOMP)Wtsi>/Dsg1b<tm1a(KOMP)Wtsi>
- Nfatc3: Nfatc3<tm1b(EUCOMM)Hmgu>/Nfatc3<+>
- Smg9: Smg9<tm1b(EUCOMM)Wtsi>/Smg9<tm1b(EUCOMM)Wtsi>
- Ghr: Ghr<tm1b(KOMP)Wtsi>/Ghr<+>
- Pard3b: Pard3b<tm1b(EUCOMM)Wtsi>/Pard3b<tm1b(EUCOMM)Wtsi>
- Cystm1: Cystm1<tm1b(EUCOMM)Hmgu>/Cystm1<tm1b(EUCOMM)Hmgu>
- Phkb: Phkb<em1(IMPC)J>/Phkb<+>
- Crybb2: Crybb2<Aey2>/Crybb2<+> PMID:11381063; Crybb2<Phil>/Crybb2<Phil> PMID:7363969; Crybb2<0377>/Crybb2<+> PMID:18385073; 1 more
- Aldh2 (aldehyde dehydrogenase 2, mitochondrial): Aldh2<tm1b(EUCOMM)Wtsi>/Aldh2<tm1b(EUCOMM)Wtsi>
- Amotl2: Amotl2<em1(IMPC)Mbp>/Amotl2<em1(IMPC)Mbp>
- Col2a1: Col2a1<tm1Prc>/Col2a1<+> PMID:16546167
- Yae1d1: Yae1d1<tm1b(EUCOMM)Hmgu>/Yae1d1<+>
- Rax (retina and anterior neural fold homeobox): Rax<ey1>/Rax<ey1> PMID:6201404
- Dlg1: Dlg1<tm1.2Agri>/Dlg1<tm1.2Agri> PMID:19623611
- Spryd3 (SPRY domain containing 3): Spryd3<tm1b(EUCOMM)Hmgu>/Spryd3<tm1b(EUCOMM)Hmgu>
- Eif4g2: Eif4g2<tm1b(KOMP)Wtsi>/Eif4g2<+>
- Nt5c3: Nt5c3<em1(IMPC)Tcp>/Nt5c3<em1(IMPC)Tcp>
- Crygs: Crygs<Opj>/Crygs<Opj> PMID:11121426; Crygs<tm1Gwis>/Crygs<tm1Gwis> PMID:22715935
- Bms1 (BMS1, ribosome biogenesis factor): Bms1<tm1b(EUCOMM)Hmgu>/Bms1<+>
- Nsun2: Nsun2<tm1a(EUCOMM)Wtsi>/Nsun2<tm1a(EUCOMM)Wtsi>; Nsun2<tm1a(EUCOMM)Wtsi>/Nsun2<tm1a(EUCOMM)Wtsi> PMID:24652767
- Cep135: Cep135<em1(IMPC)J>/Cep135<+>
- Raf1 (Raf1 proto-oncogene, serine/threonine kinase): Raf1<tm1b(EUCOMM)Wtsi>/Raf1<+>
- Foxe3 (forkhead box E3): Foxe3<dyl>/Foxe3<dyl> PMID:109409; Foxe3<rct>/Foxe3<rct> PMID:22002806
- Rab35: Rab35<tm1b(EUCOMM)Hmgu>/Rab35<+>
- Hmbox1: Hmbox1<em1(IMPC)Tcp>/Hmbox1<em1(IMPC)Tcp>
- Sptlc3: Sptlc3<em1(IMPC)Hmgu>/Sptlc3<em1(IMPC)Hmgu>
- Cryge (crystallin, gamma E): Cryge<Elo>/Cryge<+>; Cryge<t>/Cryge<t> PMID:3209064; Cryge<t>/Cryge<+> PMID:3209064; 5 more
- Hagh: Hagh<em1(IMPC)Tcp>/Hagh<em1(IMPC)Tcp>
- Rala: Rala<tm1a(EUCOMM)Wtsi>/Rala<tm1a(EUCOMM)Wtsi>
- Eccp: Eccp<1Jrt>/Eccp<1Jrt>; Eccp<1Jrt>/Eccp<+>
- Smoc1: Smoc1<tm1b(EUCOMM)Wtsi>/Smoc1<+>
- Gja3: Gja3<tm1.1Vmb>/Gja3<tm1.1Vmb> PMID:25103261; Gja3<tm1.1Vmb>/Gja3<+> PMID:25103261
- Sdc2: Sdc2<tm1b(KOMP)Wtsi>/Sdc2<tm1b(KOMP)Wtsi>
- Prox1: Prox1<tm1Gco>/Prox1<tm1Gco> PMID:10080188
- Myo10: Myo10<tm2(KOMP)Wtsi>/Myo10<tm2(KOMP)Wtsi>
- Arf3: Arf3<tm1b(EUCOMM)Hmgu>/Arf3<tm1b(EUCOMM)Hmgu>
- Krt80: Krt80<em1(IMPC)J>/Krt80<em1(IMPC)J>
- Tbce: Tbce<tm2b(EUCOMM)Hmgu>/Tbce<+>
- Hnf4a: Hnf4a<tm1b(EUCOMM)Hmgu>/Hnf4a<+>
- Trpm3: Trpm3<em1Alsh>/Trpm3<em1Alsh> PMID:33484482; Trpm3<em1Alsh>/Trpm3<tm1Lex> PMID:33484482
- Gdi2: Gdi2<tm1b(EUCOMM)Hmgu>/Gdi2<+>
- Ap4e1: Ap4e1<tm1b(KOMP)Wtsi>/Ap4e1<tm1b(KOMP)Wtsi>
- Sparc: Sparc<tm1Hwe>/Sparc<tm1Hwe> PMID:10079140; Sparc<tm1a(EUCOMM)Wtsi>/Sparc<tm1a(EUCOMM)Wtsi>
- Prkab1: Prkab1<tm1b(KOMP)Wtsi>/Prkab1<+>; Prkab1<tm1b(KOMP)Wtsi>/Prkab1<tm1b(KOMP)Wtsi>
- Rabac1: Rabac1<tm1.1(KOMP)Vlcg>/Rabac1<tm1.1(KOMP)Vlcg>
- Fbp2: Fbp2<tm2b(EUCOMM)Hmgu>/Fbp2<+>; Fbp2<tm2b(EUCOMM)Hmgu>/Fbp2<tm2b(EUCOMM)Hmgu>
- Kansl1l (KAT8 regulatory NSL complex subunit 1-like): Kansl1l<tm1b(EUCOMM)Wtsi>/Kansl1l<tm1b(EUCOMM)Wtsi>
- Ndufa8 (NADH:ubiquinone oxidoreductase subunit A8): Ndufa8<tm1b(EUCOMM)Hmgu>/Ndufa8<+>
- Ivd: Ivd<tm1b(EUCOMM)Hmgu>/Ivd<+>
- Pkig: Pkig<tm1b(EUCOMM)Hmgu>/Pkig<tm1b(EUCOMM)Hmgu>
- Aldh1l1: Aldh1l1<tm1b(KOMP)Wtsi>/Aldh1l1<tm1b(KOMP)Wtsi>
- Miga1: Miga1<tm1b(EUCOMM)Wtsi>/Miga1<tm1b(EUCOMM)Wtsi>
- Aspn: Aspn<tm1b(EUCOMM)Hmgu>/Aspn<tm1b(EUCOMM)Hmgu>
- Arrdc1: Arrdc1<tm1.1(KOMP)Vlcg>/Arrdc1<tm1.1(KOMP)Vlcg>
- Hipk2: Hipk2<tm2b(EUCOMM)Hmgu>/Hipk2<tm2b(EUCOMM)Hmgu>
- Mab21l1: Mab21l1<em1Drf>/Mab21l1<em1Drf> PMID:36413568
- Hmbs: Hmbs<tm1b(EUCOMM)Hmgu>/Hmbs<+>
- Lonp1: Lonp1<tm1b(EUCOMM)Hmgu>/Lonp1<+>
- Taok1: Taok1<em1(IMPC)Tcp>/Taok1<+>
- Dnase1l2: Dnase1l2<tm1.1(KOMP)Wtsi>/Dnase1l2<tm1.1(KOMP)Wtsi>
- Fyb1: Fyb1<tm1b(EUCOMM)Hmgu>/Fyb1<tm1b(EUCOMM)Hmgu>
- Frem2: Frem2<em1Hali>/Frem2<em2Hali> PMID:30802441
- Pnmt: Pnmt<tm1.1(KOMP)Vlcg>/Pnmt<tm1.1(KOMP)Vlcg>
- Anapc1 (anaphase promoting complex subunit 1): Anapc1<em1(IMPC)J>/Anapc1<+>
- Acadsb: Acadsb<em1(IMPC)J>/Acadsb<em1(IMPC)J>
- Fam161a: Fam161a<tm1b(KOMP)Wtsi>/Fam161a<tm1b(KOMP)Wtsi>
- Galk2: Galk2<tm1b(EUCOMM)Hmgu>/Galk2<tm1b(EUCOMM)Hmgu>
- Abca16: Abca16<em1(IMPC)J>/Abca16<em1(IMPC)J>
- Ilk: Ilk<tm1.1(KOMP)Vlcg>/Ilk<+>
- Camsap3: Camsap3<tm1a(EUCOMM)Wtsi>/Camsap3<tm1a(EUCOMM)Wtsi>
- Vps4a: Vps4a<tm1b(EUCOMM)Hmgu>/Vps4a<+>
- Cryba1: Cryba1<tm1a(EUCOMM)Hmgu>/Cryba1<tm1a(EUCOMM)Hmgu> PMID:26863613
- Npm3: Npm3<tm1.1(KOMP)Vlcg>/Npm3<tm1.1(KOMP)Vlcg>
- Klhl5: Klhl5<tm1b(EUCOMM)Hmgu>/Klhl5<tm1b(EUCOMM)Hmgu>
- shsn: shsn/shsn
- Cyba: Cyba<tm1a(EUCOMM)Wtsi>/Cyba<tm1a(EUCOMM)Wtsi>
- Slc13a4: Slc13a4<tm1a(EUCOMM)Wtsi>/Slc13a4<tm1a(EUCOMM)Wtsi> PMID:26292834
- Tfap2a: Tfap2a<tm1Will>/Tfap2a<tm1Will> PMID:9918694; Tfap2a<Mhdador>/Tfap2a<Mhdador> PMID:15181535
- Cpa2: Cpa2<tm1b(EUCOMM)Hmgu>/Cpa2<tm1b(EUCOMM)Hmgu>
- Dhx15: Dhx15<em1(IMPC)Tcp>/Dhx15<+>
- Rarb: Rarb<em1(IMPC)Kmpc>/Rarb<em1(IMPC)Kmpc>
- ec: ec/ec PMID:13969965
- Fam162a: Fam162a<tm1b(EUCOMM)Hmgu>/Fam162a<tm1b(EUCOMM)Hmgu>
- Cenpe: Cenpe<tm1b(EUCOMM)Hmgu>/Cenpe<+>
- Syce1: Syce1<tm1b(KOMP)Wtsi>/Syce1<tm1b(KOMP)Wtsi>
- Slc44a3: Slc44a3<tm1b(EUCOMM)Wtsi>/Slc44a3<tm1b(EUCOMM)Wtsi>
- Nosip: Nosip<Gt(OST138992)Lex>/Nosip<Gt(OST138992)Lex> PMID:25546391; Nosip<em1(IMPC)Tcp>/Nosip<+>
- Rad1: Rad1<tm1b(KOMP)Wtsi>/Rad1<+>
- Zbtb4: Zbtb4<tm1.1(KOMP)Vlcg>/Zbtb4<tm1.1(KOMP)Vlcg>
- Sord (sorbitol dehydrogenase): Sord<C57BL/Lia>/Sord<C57BL/Lia> PMID:18760274
- T (brachyury, T-box transcription factor T): lr/lr
- Nid1: Nid1<tm1Dong>/Nid1<tm1Dong> PMID:12480912
- Cat3: Cat3<vl>/Cat3<vl> PMID:3209064; Cat3<vl>/Cat3<+> PMID:3209064; Cat3<vao>/Cat3<vao> PMID:3209064; 1 more
- Lpo: Lpo<tm1b(EUCOMM)Wtsi>/Lpo<tm1b(EUCOMM)Wtsi>
- Cpox: Cpox<nct>/Cpox<nct> PMID:4853271
- Col4a3: Col4a3<tm1Dec>/Col4a3<tm1Dec> PMID:8956999
- Gmnn: Gmnn<tm1a(KOMP)Wtsi>/Gmnn<+>
- Lrp1: Lrp1<tm1.1(KOMP)Wtsi>/Lrp1<+>
- Alm: Alm/Alm<+> PMID:3209064
- Col4a1: Col4a1<F247>/Col4a1<+> PMID:17179069
- Lcl: Lcl/Lcl PMID:11929848; Lcl/Lcl<+> PMID:11929848
- Trmt10a: Trmt10a<tm1a(EUCOMM)Wtsi>/Trmt10a<tm1a(EUCOMM)Wtsi>
- Bbs7: Bbs7<tm1b(EUCOMM)Wtsi>/Bbs7<+>
- Rcn1: Rcn1<tm1b(EUCOMM)Hmgu>/Rcn1<tm1b(EUCOMM)Hmgu>
- Trex1: Trex1<em1(IMPC)Ccpcz>/Trex1<+>
- Crygd: Crygd<K10>/Crygd<K10> PMID:15037589; Crygd<K10>/Crygd<+> PMID:15037589; Crygd<ENU4011>/Crygd<ENU4011> PMID:15037589; 1 more
- Osbpl8: Osbpl8<em1(IMPC)Tcp>/Osbpl8<em1(IMPC)Tcp>
- Hip1r: Hip1r<tm2b(KOMP)Wtsi>/Hip1r<tm2b(KOMP)Wtsi>
- Hnrnpc: Hnrnpc<tm1b(EUCOMM)Hmgu>/Hnrnpc<+>
- Ucp1: Ucp1<tm1b(EUCOMM)Hmgu>/Ucp1<tm1b(EUCOMM)Hmgu>
- Dner: Dner<tm3b(EUCOMM)Hmgu>/Dner<tm3b(EUCOMM)Hmgu>
- Msx2: Msx2<tm1Rilm>/Msx2<tm1Rilm> PMID:22503753
- Pcgf1: Pcgf1<tm1.1(KOMP)Vlcg>/Pcgf1<+>
- Septin14: Septin14<em1(IMPC)Tcp>/Septin14<em1(IMPC)Tcp>
- Gfpt2: Gfpt2<tm1b(EUCOMM)Wtsi>/Gfpt2<tm1b(EUCOMM)Wtsi>
- Tmem116: Tmem116<tm1b(EUCOMM)Hmgu>/Tmem116<tm1b(EUCOMM)Hmgu>
- Col4a5: Col4a5<tm1b(EUCOMM)Wtsi>/Y
- Bmal1: Bmal1<tm1Bra>/Bmal1<tm1Bra> PMID:16847346
- Rnf157: Rnf157<tm1b(EUCOMM)Wtsi>/Rnf157<tm1b(EUCOMM)Wtsi>
- Kif20a: Kif20a<tm1b(EUCOMM)Hmgu>/Kif20a<+>
- Mcph1: Mcph1<tm1a(EUCOMM)Wtsi>/Mcph1<tm1a(EUCOMM)Wtsi> PMID:24652767
- Ube3b: Ube3b<em1(IMPC)Bay>/Ube3b<+>
- Far2: Far2<tm2b(KOMP)Wtsi>/Far2<tm2b(KOMP)Wtsi>
- Mau2: Mau2<tm1b(KOMP)Wtsi>/Mau2<+>
- Lctl: Lctl<tm1.1Gwis>/Lctl<tm1.1Gwis> PMID:29425878
- Neurod2 (neurogenic differentiation 2): Neurod2<em1(IMPC)Hmgu>/Neurod2<+>; Neurod2<em1(IMPC)Hmgu>/Neurod2<em1(IMPC)Hmgu>
- Cotl1: Cotl1<tm1b(EUCOMM)Hmgu>/Cotl1<tm1b(EUCOMM)Hmgu>
- crf21: crf21/crf21 PMID:12955145
- Serpina1f: Serpina1f<em1(IMPC)J>/Serpina1f<em1(IMPC)J>
- Trip13: Trip13<tm1.1(KOMP)Vlcg>/Trip13<tm1.1(KOMP)Vlcg>
- Maf: Maf<tm1Glm>/Maf<tm1Glm> PMID:10097114
- Gtpbp10: Gtpbp10<tm1b(KOMP)Mbp>/Gtpbp10<tm1b(KOMP)Mbp>
- Lim2: Lim2<Gt(OST98930)Lex>/Lim2<Gt(OST98930)Lex> PMID:17251442; Lim2<Aca47>/Lim2<+> PMID:21617753; Lim2<Aca47>/Lim2<Aca47> PMID:21617753
- Ipo11: Ipo11<tm1.1(KOMP)Vlcg>/Ipo11<+>
- Traf7: Traf7<em1(IMPC)Tcp>/Traf7<+>
- Bld: Bld/Bld<+> PMID:5656921
- Bmp2k: Bmp2k<em1(IMPC)J>/Bmp2k<em1(IMPC)J>
- Gzf1: Gzf1<em1(IMPC)Tcp>/Gzf1<+>
- Tbc1d20: Tbc1d20<bs>/Tbc1d20<bs> PMID:24239381; Tbc1d20<em1Djsi>/Tbc1d20<em1Djsi> PMID:25476608
- Pank4: Pank4<em1Nju>/Pank4<em1Nju> PMID:30585370
- Ace2: Ace2<em1(IMPC)Ccpcz>/Ace2<em1(IMPC)Ccpcz>
- Etfdh: Etfdh<tm1b(EUCOMM)Hmgu>/Etfdh<+>
- Pth1r: Pth1r<tm1a(EUCOMM)Hmgu>/Pth1r<tm1a(EUCOMM)Hmgu>
- Uap1: Uap1<em1(IMPC)Tcp>/Uap1<+>
- Nectin1: Nectin1<tm1Ytk>/Nectin1<tm1Ytk> PMID:15728677
- Bzw2: Bzw2<tm1b(KOMP)Mbp>/Bzw2<tm1b(KOMP)Mbp>
- Wdsub1: Wdsub1<tm1b(EUCOMM)Wtsi>/Wdsub1<+>
- Ggt1: Ggt1<tm1Zuk>/Ggt1<tm1Zuk> PMID:8755578
- Oplah: Oplah<tm1b(KOMP)Wtsi>/Oplah<tm1b(KOMP)Wtsi>
- Gje1: Gje1<Mhdaaey12>/Gje1<Mhdaaey12> PMID:18385072
- Sipa1l3: Sipa1l3<Gt(EUCE0020a11)Hmgu>/Sipa1l3<Gt(EUCE0020a11)Hmgu> PMID:26231217
- Thsd7a: Thsd7a<tm1b(KOMP)Mbp>/Thsd7a<tm1b(KOMP)Mbp>
- Idc: Idc/Idc<+> PMID:3209064
- Abi2 (abl interactor 2): Abi2<tm1Pen>/Abi2<tm1Pen> PMID:15572692
- Nub1 (negative regulator of ubiquitin-like proteins 1): Nub1<tm1b(EUCOMM)Hmgu>/Nub1<tm1b(EUCOMM)Hmgu>
- Lss (lanosterol synthase): Lss<tm1b(KOMP)Wtsi>/Lss<+>
- Rbpms2: Rbpms2<em1(IMPC)J>/Rbpms2<em1(IMPC)J>
- Agap1: Agap1<tm1a(EUCOMM)Wtsi>/Agap1<tm1a(EUCOMM)Wtsi>
- Asc1: Asc1/Asc1<+> PMID:3209064
- Irgm2: Irgm2<em1(IMPC)J>/Irgm2<em1(IMPC)J>
- Cog3: Cog3<tm1b(EUCOMM)Hmgu>/Cog3<+>
- Ccw: Ccw/Ccw<+> PMID:11062307
- Pla2g10: Pla2g10<tm1b(EUCOMM)Hmgu>/Pla2g10<tm1b(EUCOMM)Hmgu>
- moct: moct/moct PMID:19942811
- Epc2: Epc2<tm1b(EUCOMM)Wtsi>/Epc2<+>
- Col4a2: Col4a2<ENU4003>/Col4a2<+> PMID:17179069; Col4a2<em1(IMPC)Wtsi>/Col4a2<em1(IMPC)Wtsi>
- Katnal1: Katnal1<em1(IMPC)Tcp>/Katnal1<+>
- Mitf: Mitf<mi-ce>/Mitf<mi-ce> PMID:8776879; Mitf<Mi-Mee>/Mitf<Mi-Mee>
- Usp42: Usp42<tm2a(EUCOMM)Wtsi>/Usp42<tm2a(EUCOMM)Wtsi> PMID:24652767
- Tex2 (testis expressed gene 2): Tex2<tm1.1(KOMP)Vlcg>/Tex2<tm1.1(KOMP)Vlcg>
- Ldah (lipid droplet associated hydrolase): Ldah<tm1b(EUCOMM)Wtsi>/Ldah<tm1b(EUCOMM)Wtsi>
- Cdkn2a: Cdkn2a<tm1Cjs>/Cdkn2a<tm1Cjs> PMID:11891301; Cdkn2a<tm1a(EUCOMM)Wtsi>/Cdkn2a<tm1a(EUCOMM)Wtsi>
- Zscan10: Zscan10<Gt(285B6)1.1Cmhd>/Zscan10<Gt(285B6)1.1Cmhd> PMID:25111779
- Slfn14: Slfn14<em1(IMPC)Tcp>/Slfn14<em1(IMPC)Tcp>
- kec1: kec1/kec1 PMID:18823589
- Csnk1g2: Csnk1g2<tm1b(EUCOMM)Wtsi>/Csnk1g2<tm1b(EUCOMM)Wtsi>
- Pitx2: Pitx2<tm1Rsd>/Pitx2<tm1Rsd> PMID:10499586
- Ltap1: 4933434E20Rik<tm1a(EUCOMM)Wtsi>/4933434E20Rik<tm1a(EUCOMM)Wtsi>
- Ndufs1: Ndufs1<tm1b(EUCOMM)Hmgu>/Ndufs1<+>
- Cant1 (calcium activated nucleotidase 1): Cant1<tm1b(EUCOMM)Hmgu>/Cant1<+>
- Arvcf: Arvcf<tm1e(EUCOMM)Wtsi>/Arvcf<tm1e(EUCOMM)Wtsi>
- Mip: Mip<Gt(OST1231)Lex>/Mip<Gt(OST1231)Lex> PMID:11773604; Mip<Gt(OST1231)Lex>/Mip<+> PMID:11773604
- Zbtb24: Zbtb24<tm1b(EUCOMM)Hmgu>/Zbtb24<+>
- Mthfsl: Mthfsl<tm1b(EUCOMM)Hmgu>/Mthfsl<tm1b(EUCOMM)Hmgu>
- Lsm1: Lsm1<tm1b(EUCOMM)Hmgu>/Lsm1<+>; Lsm1<tm1b(EUCOMM)Hmgu>/Lsm1<tm1b(EUCOMM)Hmgu>
- Angptl1: Angptl1<tm4b(KOMP)Wtsi>/Angptl1<tm4b(KOMP)Wtsi>
- Nup37: Nup37<tm1.1(KOMP)Vlcg>/Nup37<tm1.1(KOMP)Vlcg>
- Klkb1: Klkb1<tm1b(EUCOMM)Wtsi>/Klkb1<tm1b(EUCOMM)Wtsi>
- Uqcrb: Uqcrb<tm1b(EUCOMM)Wtsi>/Uqcrb<+>
- ey4: ey4/ey4 PMID:16332269
- Dpp9: Dpp9<tm1b(EUCOMM)Hmgu>/Dpp9<+>
- Cdca5: Cdca5<tm1.1(KOMP)Vlcg>/Cdca5<+>
- Lama1: Lama1<tm2b(EUCOMM)Hmgu>/Lama1<+>
- Zfp182: Zfp182<tm1a(KOMP)Wtsi>/Y
- Ptpn20: Ptpn20<tm1b(KOMP)Wtsi>/Ptpn20<tm1b(KOMP)Wtsi>
- Cd7: Cd7<tm1b(KOMP)Wtsi>/Cd7<tm1b(KOMP)Wtsi>
- Map3k7 (mitogen-activated protein kinase kinase kinase 7): Map3k7<tm1b(EUCOMM)Wtsi>/Map3k7<+>
- Gsta4: Gsta4<tm1b(EUCOMM)Hmgu>/Gsta4<tm1b(EUCOMM)Hmgu>
- Cryaa: Cryaa<lop18>/Cryaa<lop18> PMID:8812430; Cryaa<Aey7>/Cryaa<Aey7> PMID:11687536; Cryaa<Aey7>/Cryaa<+> PMID:11687536; 3 more
- Gng12: Gng12<em1(IMPC)Tcp>/Gng12<em1(IMPC)Tcp>
- Cbr2 (carbonyl reductase 2): Cbr2<tm1b(EUCOMM)Hmgu>/Cbr2<tm1b(EUCOMM)Hmgu>
- Siva1 (SIVA1, apoptosis-inducing factor): Siva1<tm1b(EUCOMM)Hmgu>/Siva1<tm1b(EUCOMM)Hmgu>
- Psph: Psph<tm1a(EUCOMM)Hmgu>/Psph<tm1a(EUCOMM)Hmgu>
- Jmjd6: Jmjd6<tm1b(EUCOMM)Wtsi>/Jmjd6<+>
- Mipol1: Mipol1<tm1b(EUCOMM)Hmgu>/Mipol1<tm1b(EUCOMM)Hmgu>
- Nectin3: Nectin3<tm1Ytk>/Nectin3<tm1Ytk> PMID:15728677; Nectin3<tm1Ytk>/Nectin3<tm1Ytk> PMID:21769484
- Fgf10: Fgf10<Mhdaaey17>/Fgf10<+> PMID:19407009
- Cenpo (centromere protein O): Cenpo<tm1b(KOMP)Mbp>/Cenpo<+>
- Ifi27l2a: Ifi27l2a<tm1.1(KOMP)Vlcg>/Ifi27l2a<tm1.1(KOMP)Vlcg>
- Macrod1: Macrod1<em1(IMPC)Wtsi>/Macrod1<em1(IMPC)Wtsi>
- Crygb: Crygb<S11R>/Crygb<+> PMID:18172107; Crygb<S11R>/Crygb<S11R> PMID:18172107
- Pcdh12: Pcdh12<em2(IMPC)J>/Pcdh12<em2(IMPC)J>
- Slitrk6: Slitrk6<tm1.1Jaru>/Slitrk6<tm1.1Jaru> PMID:23543054
- Nutf2: Nutf2<tm1b(KOMP)Mbp>/Nutf2<+>
- Napa: Napa<em1(IMPC)Ccpcz>/Napa<+>
- Tctn3: Tctn3<em1(IMPC)J>/Tctn3<+>
- Sgo1: Sgo1<tm1a(EUCOMM)Wtsi>/Sgo1<+>
- Ercc2: Ercc2<Mhdarco15>/Ercc2<Mhdarco15> PMID:25951169
- Pex7: Pex7<tm1Nbra>/Pex7<tm1Nbra> PMID:20060764
- Klhl22: Klhl22<em1(IMPC)J>/Klhl22<em1(IMPC)J>
- Ngdn: Ngdn<tm1b(EUCOMM)Wtsi>/Ngdn<+>
- Ppfibp2: Ppfibp2<em1(IMPC)Tcp>/Ppfibp2<em1(IMPC)Tcp>
- Igf2: Igf2<tm1Rob>/Igf2<+> PMID:9389646
- Pax6: Pax6<Sey>/Pax6<+> PMID:11481423; Pax6<tm1Gfs>/Pax6<tm1Gfs> PMID:11983873; Pax6<1Jrt>/Pax6<+>; 5 more
- Fam217b: Fam217b<tm1.1(KOMP)Vlcg>/Fam217b<tm1.1(KOMP)Vlcg>
- Tpm2: Tpm2<em1Eku>/Tpm2<+> PMID:29510160
- Foxc1: Foxc1<hith>/Foxc1<hith> PMID:17715063

Identifier: MP:0001303
Parent terms: is a abnormal anterior eye segment morphology
Child terms with annotated genes: cataract (516); enlarged lens (2); small lens (50); lenticonus (4); abnormal lens fiber morphology (55); aphakia (32); abnormal lens capsule morphology (23); abnormal lens epithelium morphology (26); abnormal lens development (84); corneal-lenticular stalk (4); abnormal lens topology (14)
